# proteasome core complex

Organism: Saccharomyces cerevisiae S288C
Source: Gene Ontology annotations
Aspect: cellular component
Evidence codes: IDA direct assay; IEA electronic annotation

A multisubunit barrel shaped endoprotease complex, which is the core of the proteasome complex.

Genes annotated directly (1):
- PCA1 (cation-transporting P-type ATPase PCA1): part of, IDA PMID:27226596

Genes annotated directly: part of, IEA (14):
PRE1, PRE10, PRE2, PRE3, PRE4, PRE5, PRE6, PRE7, PRE8, PRE9, PUP1, PUP2, PUP3, SCL1

Identifier: GO:0005839
Synonyms: macropain
Parent terms: is a intracellular protein-containing complex; is a catalytic complex; part of proteasome complex
Child terms with annotated genes: proteasome core complex, alpha-subunit complex (7); proteasome core complex, beta-subunit complex (7)
